Curated Gene Ontology annotations of one organism
Evidence codes: IDA direct assay

alkaline phosphatase activity (molecular function, GO:0004035)
- P81800 (Alkaline phosphatase): enables, IDA PMID:9654126

protein tyrosine phosphatase activity (molecular function, GO:0004725)
- P81800: enables, IDA PMID:9654126

peptidyl-tyrosine dephosphorylation (biological process, GO:0035335)
- P81800: involved in, IDA PMID:9654126

Organism: Prevotella intermedia
